Organism: Mus musculus
Source: miEAA, miRWalk GO mature

microRNAs (4):
mmu-miR-124-3p, mmu-miR-758-3p, mmu-let-7b-5p, mmu-miR-324-3p

microRNA set: GO0044431 golgi apparatus part
